ADGRG7 (Homo sapiens): relations recorded in curated interaction databases

ADGRG7 interacts with LDLRAD1 (IntAct/BioGRID) [PMID 25416956, 31515488, 32296183]; LMNA (BioGRID) [PMID 24623722]; SORT1 (IntAct/BioGRID) [PMID 32296183]; VAPA (IntAct/BioGRID) [PMID 25416956, 32296183].